# REACTOME_DS_GAG_BIOSYNTHESIS

Organism: Mus musculus
Source: MSigDB 2026.2.Mm, Reactome pathways

DS-GAG biosynthesis

Members (11):
- Bcan (brevican)
- Bgn (biglycan)
- Chst14 (carbohydrate sulfotransferase 14)
- Chst15 (carbohydrate sulfotransferase 15)
- Cspg4 (chondroitin sulfate proteoglycan 4)
- Cspg5 (chondroitin sulfate proteoglycan 5)
- Dcn (decorin)
- Dse (dermatan sulfate epimerase)
- Dsel (dermatan sulfate epimerase-like)
- Ust (uronyl-2-sulfotransferase)
- Vcan (versican)

Exact source: R-MMU-2022923
